Organism: Homo sapiens
Source: miEAA, miRTarBase mature

microRNAs (20):
hsa-miR-1180-3p, hsa-miR-1226-3p, hsa-miR-1245b-5p, hsa-miR-1972, hsa-miR-218-5p, hsa-miR-3142, hsa-miR-3157-5p, hsa-miR-4274, hsa-miR-4650-5p, hsa-miR-4691-3p, hsa-miR-4749-3p, hsa-miR-4787-3p, hsa-miR-5008-3p, hsa-miR-6737-3p, hsa-miR-6743-3p, hsa-miR-6787-3p, hsa-miR-6856-3p, hsa-miR-6858-3p, hsa-miR-7157-3p, hsa-miR-877-5p

microRNA set: RPL35
